WDR35 (Homo sapiens): relations recorded in curated interaction databases

WDR35 interacts with AGBL4 (BioGRID) [PMID 33961781]; ALYREF (BioGRID) [PMID 22939629]; AURKA (IntAct/BioGRID) [PMID 26496610]; BCL6 (IntAct/BioGRID) [PMID 16147992]; CUL3 (BioGRID) [PMID 25011449]; DNAJC7 (IntAct/BioGRID) [PMID 28514442, 33961781]; DUSP16 (BioGRID) [PMID 33961781]; HSPA1A (BioGRID) [PMID 33961781]; HSPA1B (BioGRID) [PMID 33961781]; HSPA7 (BioGRID) [PMID 33961781]; IFT122 (IntAct/BioGRID) [PMID 26186194, 27173435, 27932497, 28514442, 29220510, 33961781]; IFT140 (IntAct/BioGRID) [PMID 27173435]; IFT43 (IntAct/BioGRID) [PMID 27173435, 27932497, 28514442, 33961781]; IFTAP (IntAct/BioGRID) [PMID 26186194, 28514442, 33961781]; KIF2A (IntAct/BioGRID) [PMID 26496610]; MAD2L1 (IntAct/BioGRID) [PMID 26496610]; NEK7 (IntAct/BioGRID) [PMID 27173435]; NPTN (BioGRID) [PMID 33961781]; NTPCR (IntAct/BioGRID) [PMID 27173435]; NTRK1 (BioGRID) [PMID 25921289]; NUDC (IntAct/BioGRID) [PMID 27173435]; PCNT (IntAct/BioGRID) [PMID 26496610]; PLEKHA4 (BioGRID) [PMID 31091453]; PPP4R1L (BioGRID) [PMID 33961781]; RNPS1 (IntAct/BioGRID) [PMID 26496610].
WDR35 interacts with SGTB (IntAct/BioGRID) [PMID 26496610]; TNIP2 (BioGRID) [PMID 27609421]; TRIM14 (BioGRID) [PMID 29053956]; TTC21B (IntAct/BioGRID) [PMID 27173435, 27932497]; TULP2 (IntAct/BioGRID) [PMID 28514442, 33961781]; TULP3 (IntAct/BioGRID) [PMID 27173435, 28514442, 33187986, 33961781]; WDR19 (IntAct/BioGRID) [PMID 27173435]; ZSCAN26 (IntAct/BioGRID) [PMID 26496610].
WDR35 is in a complex with IFT122 (IntAct/CORUM) [PMID 14681455, 20889716, 22118932, 23945166, 26498262, 27806291 and 1 more]; IFT140 (IntAct/CORUM) [PMID 14681455, 20889716, 22118932, 23945166, 26498262, 27806291 and 1 more]; IFT43 (IntAct) [PMID 14681455, 22118932, 23945166, 26498262, 27806291, 29272450]; TTC21B (IntAct/CORUM) [PMID 14681455, 20889716, 22118932, 23945166, 26498262, 27806291 and 1 more]; WDR19 (IntAct/CORUM) [PMID 14681455, 20889716, 22118932, 23945166, 26498262, 27806291 and 1 more].